5-HT 2A receptor (HTR2A)
Therapeutic Target Database, successful target

Gene: HTR2A
Synonyms: Serotonin receptor 2A; HTR2; 5-hydroxytryptamine receptor 2A; 5-HT-2A; 5-HT-2
Class: GPCR rhodopsin
Function: G-protein coupled receptor for 5-hydroxytryptamine (serotonin). Also functions as a receptor for various drugs and psychoactive substances, including mescaline, psilocybin, 1-(2,5-dimethoxy-4-iodophenyl)-2-aminopropane (DOI) and lysergic acid diethylamide (LSD). Ligand binding causes a conformation change that triggers signaling via guanine nucleotide-binding proteins (G proteins) and modulates the activity of down-stream effectors. Beta-arrestin family members inhibit signaling via G proteins and mediate activation of alternative signaling pathways. Signaling activates phospholipase C and a phosphatidylinositol-calcium second messenger system that modulates the activity of phosphatidylinositol 3-kinase and promotes the release of Ca(2+) ions from intracellular stores. Affects neural activity, perception, cognition and mood. Plays a role in the regulation of behavior, including responses to anxiogenic situations and psychoactive substances. Plays a role in intestinal smooth muscle contraction, and may play a role in arterial vasoconstriction.

Drugs by highest clinical status
Approved: Sarpogrelate (antagonist); Pimavanserin (modulator); ZOTEPINE (inhibitor); Lurasidone hydrochloride (modulator); Aniracetam (inhibitor); Iloperidone (antagonist); Flibanserin (modulator); lumateperone tosylate; Metergolin (antagonist)
Phase 3: SR46349B (modulator); Blonanserin (antagonist); MIN-101 (antagonist); TNX-102 (antagonist); Zicronapine (modulator); TRYPTAMINE (inhibitor); M100907 (antagonist); ITI-007 (antagonist)
Phase 2: PRUVANSERIN (modulator); BVT.28949 (antagonist); NELOTANSERIN (modulator); FKW00GA (antagonist); SYN120; Nuplazid; Ocaperidone (modulator); RP5063 (partial agonist)
Phase 1: Temanogrel (agonist); SKL-10406 (binder); Abaperidone (modulator); YKP-1358 (modulator); ATI-9242 (modulator); DSP-1200 (antagonist); 1192U90 (antagonist)
Patented: Pyrazole derivative 72 (antagonist); Benzoyl-piperidine derivative 2 (antagonist); Pyrazole derivative 68 (antagonist); Piperazine derivative 3 (antagonist); Pyrazole derivative 75 (antagonist); Pyrazole derivative 73 (antagonist); Pyrazole derivative 67 (antagonist); Benzoyl-piperidine derivative 1 (antagonist); Pyrazole derivative 69 (antagonist); PMID26609882-Compound-36 (antagonist); 3-phenyl pyrazole derivative 1 (antagonist); Piperazine derivative 4 (antagonist); PMID26609882-Compound-35 (antagonist); Pyrazole derivative 74 (antagonist); Pyrazole derivative 70 (antagonist); Diarylamine and arylheteroarylamine pyrazole derivative 3 (agonist); Diarylamine and arylheteroarylamine pyrazole derivative 2 (agonist); Pyrazole derivative 71 (antagonist); Diarylamine and arylheteroarylamine pyrazole derivative 1 (agonist); PMID26609882-Compound-34 (antagonist); Aryl piperazine derivative 9 (agonist); Pyrimidine derivative 29 (antagonist); Pyrimidine derivative 26 (antagonist); Pyrimidine derivative 23 (antagonist); L-piperazino-3-phenyl-indane derivative 1 (antagonist); Pyrimidine derivative 25 (antagonist); Pyrimidine derivative 27 (antagonist); Pyrimidine derivative 28 (antagonist); Pyrimidine derivative 24 (antagonist); PMID30124346-Compound-LDT8 (antagonist); Aryl piperazine derivative 1 (ligand); Aryl piperazine derivative 6 (ligand); PMID30124346-Compound-34TABLE4 (ligand); PMID30124346-Compound-13TABLE4 (ligand)
Withdrawn from market: LYSERGIC ACID DIETHYLAMIDE (inhibitor)
Discontinued in Phase 3: MDL-11939 (inhibitor); Iferanserin-Ventrus (modulator); Deramciclane (modulator); TIOSPIRONE (inhibitor); Ritanserin (antagonist)
Discontinued in Phase 2: SERAZAPINE HYDROCHLORIDE (antagonist); SL65.0472 (modulator); SERGOLEXOLE MALEATE (antagonist); AMESERGIDE (antagonist); YM-992 (inhibitor); FCE-22716 (antagonist); Adatanserin (antagonist); MAZAPERTINE (inhibitor)
Discontinued in Phase 1: DUP-734 (modulator); AM-831 (agonist)
Preclinical: Org-23366 (antagonist)
Terminated: Fananserin (antagonist); MDL-28161 (inhibitor); R-102444 (modulator); RP-68303 (inhibitor); DV-7028 (agonist); AMPEROZIDE (modulator); ICI-169369 (modulator); ZD-3638 (binder); GMC-283 (antagonist); Ro-60-0175 (inhibitor); LY53857 (antagonist); A-80426 (inhibitor)
Investigative: [11C]volinanserin (antagonist); N-(1-(1-phenylethyl)piperidin-4-yl)-1-naphthamide (inhibitor); ALTANSERIN (inhibitor); N-(1-(4-phenylbutyl)piperidin-4-yl)-2-naphthamide (inhibitor); (R)-1-(4-iodo-2,5-dimethoxyphenyl)propan-2-amine (inhibitor); 7-Chloro-1,2,3,4-tetrahydro-pyrazino[1,2-a]indole (inhibitor); LY108742 (antagonist); 3-(1-Benzyl-piperidin-4-yl)-2-phenyl-1H-indole (inhibitor); 4-(10H-Anthracen-9-ylidene)-1-methyl-piperidine (inhibitor); 2-methoxy-9-aminomethyl-9,10-dihydroanthracene (inhibitor); N-(1-(4-nitrobenzyl)piperidin-4-yl)-2-naphthamide (inhibitor); LY314228 (antagonist); 1-(4-Bromo-2,5-difluorophenyl)-2-aminopropane (inhibitor); (R)-3-(4-propylmorpholin-2-yl)phenol (inhibitor); 8-Chloro-1,2,3,4-tetrahydro-pyrazino[1,2-a]indole (inhibitor); N-(1-(4-bromobenzyl)piperidin-4-yl)-2-naphthamide (inhibitor); 4-methoxy-9-aminomethyl-9,10-dihydroanthracene (inhibitor); 4-(4-Fluoro-benzyl)-piperidine hydrochloride (inhibitor); N-(1-(4-phenylbutyl)piperidin-4-yl)-1-naphthamide (inhibitor); [18F]altanserin (antagonist); 1-(3-(phenylthio)propyl)-4-m-tolylpiperazine (inhibitor); C-(5-bromo-4,7-dimethoxyindan-1-yl)methylamine (inhibitor); Racemic DOTFM (inhibitor); (1-Phenethyl-piperidin-4-yl)-phenyl-methanone (inhibitor); DOM (inhibitor); PSILOCIN (inhibitor); LY433222 (inhibitor); N-(1-phenethylpiperidin-4-yl)-2-naphthamide (inhibitor); (E)-2-(4-fluorostyryl)-5-(phenylsulfonyl)pyridine (inhibitor); N-(1-(3-bromobenzyl)piperidin-4-yl)-1-naphthamide (inhibitor); CINANSERIN (inhibitor); 3-methoxy-9-aminomethyl-9,10-dihydroanthracene (inhibitor); C-(9H-Thioxanthen-9-yl)-methylamine (inhibitor); N-(1-(1-phenylethyl)piperidin-4-yl)-2-naphthamide (inhibitor); 2,2-Diphenyl-ethylamine (inhibitor); 2-(3,5-dimethoxy-4-phenethoxyphenyl)ethanamine (inhibitor); EPLIVANSERIN MESILATE (modulator); (2-Indol-1-yl-ethyl)-dimethyl-amine (inhibitor); N-(1-phenethylpiperidin-4-yl)-1-naphthamide (inhibitor); LY215840 (antagonist); (S)-(-)-(4,5,6-trimethoxyindan-1-yl)methanamine (inhibitor); N-(1-(3-bromobenzyl)piperidin-4-yl)-2-naphthamide (inhibitor); 1-(10-Bromoanthracen-9-yl)-2-aminopropane (inhibitor); 6-Chloro-1,2,3,4-tetrahydro-pyrazino[1,2-a]indole (inhibitor); 9-(N-benzylaminomethyl)-9,10-dihydroanthracene (inhibitor); C-(5H-Dibenzo[a,d]cyclohepten-5-yl)-methylamine (inhibitor); LY320954 (antagonist); MESCALINE (inhibitor); Very low dose (VLD) cyclobenzaprine (modulator); ACP-106 (agonist); 3-(1-Methyl-piperidin-4-yl)-2-phenyl-1H-indole (inhibitor); PHENETHYLAMINE (inhibitor); 2-Phenyl-3-(2-piperidin-1-yl-ethyl)-1H-indole (inhibitor); C-(9H-Xanthen-9-yl)-methylamine (inhibitor); 2,5-dimethoxy-4-bromophenethylamine (inhibitor); [2-(6-Methoxy-indol-1-yl)-ethyl]-dimethyl-amine (inhibitor); N-(1-benzylpiperidine-4-yl)-2-naphthamide (inhibitor); 4-Benzyl-1-methyl-piperidine hydrochloride (inhibitor); (R)-(+)-(4,5,6-trimethoxyindan-1-yl)methanamine (inhibitor); LY063518 (antagonist)
Investigative: 1-(2,6-dimethoxy-4-methylphenyl)propan-2-amine (inhibitor); N-1-isopropyltryptamine (agonist); N-1-isopropyl-5-MeOT (agonist); 1-(4-ethyl-2,5-dimethoxyphenyl)propan-2-amine (inhibitor); 1-methoxy-9-aminomethyl-9,10-dihydroanthracene (inhibitor); Aplysinopsin (inhibitor); (R,S)-1-(5-bromo-1H-indol-1-yl)propan-2-amine (inhibitor); (2S)-1-(1H-furo[2,3-g]indazol-1-yl)propan-2-amine (inhibitor); 3-(2-Dimethylamino-ethyl)-2-methyl-1H-indol-4-ol (inhibitor); 11-Butyryloxy-N-n-propylnoraporphine (inhibitor); 9-(Aminomethyl)-9,10-dihydroanthracene (inhibitor); N,N-dimethyl-2,2-diphenylethanamine (inhibitor); 2-(4-Methyl-piperazin-1-yl)-4-phenyl-pyrimidine (inhibitor); N-methyl-3,3-diphenylpropan-1-amine (inhibitor); N,N-Dimethyl-3,3-diphenylpropan-1-amine (inhibitor); LY86057 (antagonist); 1-(2-Methoxy-phenyl)-4-propyl-piperazine (inhibitor); 2-(9,10-dihydroanthracen-9-yl)-N-methylethanamine (inhibitor); 1-Methyl-1,3-dihydro-indol-2-one (inhibitor); 4,4-Diphenylbutan-1-amine (inhibitor); (2S)-1-(6-fluoro-1H-indazol-1-yl)propan-2-amine (inhibitor); N-methyl-4,4-diphenylbutan-1-amine (inhibitor); 9-(2-aminoethyl)-9,10-dihydroanthracene (inhibitor); 11-valeryloxynoraporphine (inhibitor); 3-(1-Phenethyl-piperidin-4-yl)-2-phenyl-1H-indole (inhibitor); Racemic DOI (inhibitor); 2-Phenyl-3-piperidin-4-yl-1H-indole (inhibitor); (R,S)-1-(5-methyl-1H-indol-1-yl)propan-2-amine (inhibitor); 2-(piperazin-1-yl)-5,6,7,8-tetrahydroquinoline (inhibitor); 11-Propionyloxy-N-n-propylnoraporphine (inhibitor); 11-Heptanoyloxy-N-n-propylnoraporphine (inhibitor); 6-chloro-N-(pyridin-3-yl)indoline-1-carboxamide (inhibitor); 6-bromoaplysinopsin (inhibitor); (R,S)-1-(5-fluoro-1H-indol-1-yl)propan-2-amine (inhibitor); (R,S)-1-(6-fluoro-1H-indol-1-yl)propan-2-amine (inhibitor); N-3'-ethylaplysinopsin (inhibitor); (R,S)-1-(5-chloro-1H-indol-1-yl)propan-2-amine (inhibitor); (S)-1-(5,6-difluoro-1H-indol-1-yl)propan-2-amine (inhibitor); (2S)-1-(5-fluoro-1H-indazol-1-yl)propan-2-amine (inhibitor); 1-Butyl-4-(2-methoxy-phenyl)-piperazine (inhibitor); 11-Hexanoyloxy-N-n-propylnoraporphine (inhibitor); 9-(2-aminopropyl)-9,10-dihydroanthracene (inhibitor); N,N-dimethyl-4,4-diphenylbutan-1-amine (inhibitor); 1-Ethyl-4-(2-methoxy-phenyl)-piperazine (inhibitor); 5-chloro-N-(pyridin-3-yl)indoline-1-carboxamide (inhibitor); 3-(2-Dimethylamino-ethyl)-1H-indol-6-ol (inhibitor); 2-(4-Bromo-2-methoxy-phenyl)-1-methyl-ethylamine (inhibitor); SB 242084 (antagonist); 2-(2-Methoxy-phenyl)-1-methyl-ethylamine (inhibitor); VER-3323 (inhibitor); 5-Methoxy-2,3,4,9-tetrahydro-1H-beta-carboline (inhibitor); 2-(3-Methoxy-phenyl)-1-methyl-ethylamine (inhibitor); Brolamfetamine (inhibitor); BW723C86 (agonist); (2S)-1-(6-methoxy-1H-indazol-1-yl)propan-2-amine (inhibitor); VER-5593 (inhibitor); 1-((S)-2-aminopropyl)-7-chloro-1H-indazol-6-ol (inhibitor); 2-Piperazin-1-yl-phenol (inhibitor); 1-(2,5-Dimethoxy-phenyl)-piperazine (inhibitor); 2-(1H-indol-3-yl)-N,N-dimethylethanamine (inhibitor)
Investigative: 5-METHOXYTRYPTAMINE (inhibitor); (R)-(-)-11-hydroxy-N-n-propylnoraporphine (inhibitor); 1-((S)-2-aminopropyl)-7-fluoro-1H-indazol-6-ol (inhibitor); SB 228357 (antagonist); 3-Dimethylaminomethyl-1H-indol-4-ol (inhibitor); [2-(4-Fluoro-1H-indol-3-yl)-ethyl]-dimethyl-amine (inhibitor); 8-Bromo-2,3,4,9-tetrahydro-1H-beta-carboline (inhibitor); 2-(2-Amino-propyl)-5-bromo-4-methoxy-phenol (inhibitor); 1-(2,5-dimethoxyphenyl)propan-2-amine (inhibitor); [125I]DOI (agonist); 3-(2-Dimethylamino-propyl)-1H-indol-4-ol (inhibitor); 1,2,3,4-Tetrahydro-naphthalen-2-ylamine (inhibitor); (E)-2-(4-fluorostyryl)-5-(phenylsulfinyl)pyridine (inhibitor); BARETTIN (inhibitor); AL-37350A (agonist); 1-(2,5-Dimethoxy-4-methyl-phenyl)-piperazine (inhibitor); 8-Methoxy-2-(4-methyl-piperazin-1-yl)-quinoline (inhibitor); 1-Butyl-3-(2-dimethylamino-ethyl)-1H-indol-4-ol (inhibitor); 3-Amino-1-(2-amino-5-methoxy-phenyl)-propan-1-one (inhibitor); 1-(4-Bromo-2,5-dimethoxy-phenyl)-piperazine (inhibitor); SB 221284 (antagonist); VER-5384 (inhibitor); 1-(2-aminoethyl)-1H-indazol-6-ol (inhibitor); 8-Bromo-4,9-dihydro-3H-beta-carboline (inhibitor); YM-348 (inhibitor); 2-(4-Bromo-phenyl)-1-methyl-ethylamine (inhibitor); 1-((S)-2-aminopropyl)-7-iodo-1H-indazol-6-ol (inhibitor); 6-Methoxy-2,3,4,9-tetrahydro-1H-beta-carboline (inhibitor); SB 215505 (antagonist); 5-Bromo-2,3,4,9-tetrahydro-1H-beta-carboline (inhibitor); VER-2692 (inhibitor); 3-Naphthalen-1-yl-pyrrolidine (inhibitor); Org 12962 (agonist); 1-((S)-2-aminopropyl)-7-methyl-1H-indazol-6-ol (inhibitor); 7,8,9,10-tetrahydro-6H-furo-[2,3-g][3]benzazepine (inhibitor); 8-Methoxy-2,3,4,9-tetrahydro-1H-beta-carboline (inhibitor); 1,6-bis(4-(pyridin-2-yl)piperazin-1-yl)hexane (inhibitor); 3-(2-Dimethylamino-ethyl)-1-methyl-1H-indol-4-ol (inhibitor); 3-Naphthalen-1-yl-1-propyl-pyrrolidine (inhibitor); [3H]N-methylspiperone (antagonist); 6,7-dichloro-2,3,4,5-tetrahydro-1H-3-benzazepine (inhibitor); 3-Dimethylaminomethyl-1-methyl-1H-indol-4-ol (inhibitor); 8-Methoxy-2-piperazin-1-yl-quinoline (inhibitor); spiramide (antagonist); 5-Methoxy-4,9-dihydro-3H-beta-carboline (inhibitor); EGIS-7625 (antagonist); 3-(3-Dimethylamino-propyl)-1H-indol-4-ol (inhibitor); PHENYLPIPERAZINE (inhibitor); 7,8,9,10-tetrahydro-6H-furo-[3,2-g][3]benzazepine (inhibitor); 1-((R)-2-aminopropyl)-1H-indazol-6-ol (inhibitor); 8-Methoxy-4,9-dihydro-3H-beta-carboline (inhibitor); Etisulergine (inhibitor); 3-(2-Pyrrolidin-1-yl-ethyl)-1H-indol-4-ol (inhibitor); 1,6-bis(4-m-tolylpiperazin-1-yl)hexane (inhibitor); 1,6-bis(4-(3-methoxyphenyl)piperazin-1-yl)hexane (inhibitor); 1,6-bis(4-(3-chlorophenyl)piperazin-1-yl)hexane (inhibitor); 2-(5-Methoxy-1H-indol-3-yl)-1-methyl-ethylamine (inhibitor); norfluoxetine (antagonist); 5-MEO-DMT (inhibitor); 1,6-bis(4-phenylpiperazin-1-yl)hexane (inhibitor)
Investigative: cyamemazine (antagonist); 1-Propyl-3-(3-trifluoromethyl-phenyl)-pyrrolidine (inhibitor); 3-(2-Amino-propyl)-1H-indol-5-ol (inhibitor); 1-Naphthalen-2-yl-piperazine (inhibitor); LP-44 (agonist); LP-12 (agonist); FLUANISONE (inhibitor); WAY-208466 (inhibitor); SEL-73 (modulator); bufotenine (antagonist); TRYPTOLINE (inhibitor); 7-Methoxy-2,3,4,9-tetrahydro-1H-beta-carboline (inhibitor); PG-01037 (inhibitor); 1,2,3,4-Tetrahydro-pyrazino[1,2-a]indole (inhibitor); SB 216641 (agonist); CHLOROPHENYLPIPERAZINE (inhibitor); 9-OH-risperidone (antagonist); QUIPAZINE (inhibitor); MPDT (antagonist); METHYLENEDIOXYMETHAMPHETAMINE (agonist); MMDA (agonist); m-chlorophenylpiperazine (agonist); 1-(3-(pentafluorosulfanyl)phenyl)propan-2-amine (inhibitor); 1-(2-Methoxy-phenyl)-piperazine (inhibitor); 5-chloro-3,4-dihydroquinazolin-2-amine (inhibitor); 1-((S)-2-aminopropyl)-1H-indazol-6-ol (inhibitor); [3H]spiperone (inhibitor); 5,6-dichloro-3,4-dihydroquinazolin-2-amine (inhibitor); alpha-methyl-5-HT (agonist); 1-naphthylpiperazine (inhibitor); BRL-15572 (agonist); SB-271046 (inhibitor); 5-CT (agonist); TFMPP (agonist); SEROTONIN (inhibitor); A-987306 (inhibitor); ISOCLOZAPINE (inhibitor); (+/-)-nantenine (inhibitor); 4-(4-butylpiperidin-1-yl)-1-o-tolylbutan-1-one (inhibitor)
